Organism: Homo sapiens
Source: Gene Ontology annotations
Aspect: biological process
Evidence codes: IDA direct assay; IEA electronic annotation; IMP mutant phenotype; ISS sequence or structural similarity

Genes annotated directly (5):
- CHRNA1 (cholinergic receptor nicotinic alpha 1 subunit): involved in, IMP PMID:18252226
- DLL1 (delta like canonical Notch ligand 1): involved in, ISS; IEA
- CHRND (cholinergic receptor nicotinic delta subunit): involved in, IMP PMID:18252226
- MT-RNR1 (mitochondrially encoded 12S RNA): involved in, IDA PMID:33554779
- VPS54 (VPS54 subunit of GARP complex): involved in, IEA

GO term: skeletal muscle tissue growth
The increase in size or mass of a skeletal muscle. This may be due to a change in the fiber number or size.
Identifier: GO:0048630
Parent terms: is a developmental growth; part of skeletal muscle tissue development
